Kinase: LOK (serine/threonine kinase 10)
Species: Homo sapiens
Database: KEA3, The Kinase Library library
Content: substrates predicted from peptide-array kinase motifs

Predicted substrates (949):
AANAT, AATF, ABCB1, ABCC4, ABCC5, ABCG2, ABI1, ABI2, ABL2, ACAP1, ACIN1, ACSS2, ADAM10, ADCY2, ADD1, ADRA1A, ADRA1D, ADRB1, AEBP2, AFAP1L1, AGAP2, AGAP3, AGMO, AHNAK, AHNAK2,
AHR, AIP, AKAP12, AKAP13, AKAP5, AKAP9, AKIP1, ALPK3, ALS2, ALYREF, AMER1, AMOT, ANK2, ANKRD33B, AP2B1, APC, APLP2, APP, AR, ARAP3, ARF1, ARF3, ARHGAP11A, ARHGAP17, ARHGAP18,
ARHGAP21, ARHGAP25, ARHGAP30, ARHGAP35, ARHGAP39, ARHGAP6, ARHGAP9, ARHGEF12, ARHGEF17, ARHGEF2, ARHGEF26, ARID1B, ARPC4, ARPC4-TTLL3, ARVCF, ASAP1, ATG4B, ATM, ATN1, ATOSB, ATP2B1, ATRX, AURKA, AURKB, AURKC,
BAG6, BAHD1, BAIAP2L1, BANK1, BCCIP, BCL11B, BCL9L, BCLAF1, BCLAF3, BDP1, BICDL2, BLTP2, BLVRA, BMP2K, BNC1, BOD1L1, BORA, BORCS6, BRAF, BRCA1, BTK, BUB1, BUD13, CABLES1, CABLES2,
CACNA1B, CACNG2, CAMSAP2, CAMSAP3, CARD9, CASKIN1, CASKIN2, CASP3, CASP8AP2, CASP9, CASR, CASS4, CAST, CAVIN2, CBARP, CBX3, CCDC138, CCDC8, CCDC85C, CCDC88A, CCDC88B, CCDC88C, CCDC92, CCM2L, CCN1,
CCNYL1, CCPG1, CCT6A, CD2AP, CD6, CD7, CD99L2, CDC25A, CDC25B, CDC25C, CDC42BPA, CDCA2, CDCA3, CDCA7, CDCA8, CDK11A, CDK11B, CDK13, CDK17, CDKN1A, CDKN1B, CDKN2A, CDR2L, CEND1, CENPA,
CEP128, CEP135, CEP170, CEP350, CEP95, CFAP45, CGN, CHAF1B, CHD8, CHERP, CHORDC1, CIC, CISD2, CLASP1, CLCN7, CLDN1, CLDN3, CLK1, CLK2, CLK3, CMKLR1, CNN1, CNOT12, COBLL1, COIL,
CPOX, CREBBP, CRIP1, CRIP2, CSNK2B, CTNNAL1, CTNNB1, CTNND1, CTPS1, CYBRD1, CYFIP1, CYP2E1, CYTH1, CYTH2, DAPK1, DAPK3, DARS1, DAXX, DCBLD2, DCLRE1C, DDX17, DDX23, DDX3X, DDX5, DDX54,
DEF6, DENND1A, DENND2B, DENND3, DENND4A, DEPDC5, DES, DGAT1, DGKG, DHCR24, DIAPH2, DIP2A, DIP2B, DIP2C, DLG1, DMTN, DMWD, DMXL1, DNMBP, DOCK10, DOCK5, DOCK7, DOCK8, DR1, DRD2,
DSG2, DSN1, DSP, DUOX1, DVL3, E2F6, E4F1, ECE1, EGFR, EHD1, EHD2, EHD4, EIF1, EIF1B, EIF2AK2, EIF3E, EIF4G1, ELF1, ELF2, EMSY, ENAH, ENSA, EP300, EPB41L2, EPB41L4B,
EPS15, EPS15L1, EPS8, EPS8L1, EPS8L2, ERBB2, ERBIN, ERICH2, ESYT1, ETHE1, EXD2, EZR, F11R, FAM111A, FAM111B, FAM117B, FAM219A, FCGR2A, FGF2, FGG, FHDC1, FHIP1B, FHOD1, FLII, FMNL2,
FNBP1, FOXA2, FOXG1, FOXK1, FOXK2, FOXO1, FOXO3, FOXO4, FOXP2, FOXP3, FRK, FRMD4B, FRYL, FSCN1, FTSJ3, FXN, FXYD1, GAB2, GAB3, GANAB, GARRE1, GAS2L1, GAS7, GATA1, GATA2,
GATA3, GCLM, GEM, GEMIN5, GIMAP1-GIMAP5, GIPC1, GIT2, GJA1, GLCCI1, GMNN, GMPR2, GPATCH8, GPKOW, GPR15, GPR37, GPSM2, GRIA1, GRIK1, GRK7, GRM7, GRWD1, GSDME, H1-5, H2AC18, H2AC19,
H2AC20, H2AC21, H2AC6, H2AX, H2BC3, H3C1, H3C10, H3C11, H3C12, H3C2, H3C3, H3C4, H3C6, H3C7, H3C8, H4C1, H4C11, H4C12, H4C13, H4C14, H4C15, H4C2, H4C3, H4C4, H4C5,
H4C6, H4C8, H4C9, HAUS6, HAUS8, HCN4, HEATR3, HECTD1, HELLS, HEXIM1, HMGXB4, HNRNPA1, HNRNPA1L2, HNRNPA2B1, HNRNPA3, HNRNPF, HNRNPL, HOXA9, HRH1, HSPB1, HUWE1, IFI16, IFRD1, IL16, IL1A,
IL2RA, ILDR1, ILF3, ILK, INCENP, INSR, INTS1, IRAG1, IRAG2, IRS1, IRS2, IRS4, ITCH, ITGB4, JMJD6, JPH1, JUN, JUNB, JUP, KANK2, KAT6A, KCNA5, KCNAB2, KCNH2, KCNJ1,
KCNJ12, KCNJ8, KCNK12, KCNMB4, KCNN4, KCNQ1, KCNQ4, KDELR1, KDM1A, KDM5A, KHDRBS1, KIAA1217, KIAA1671, KIF13A, KIF14, KIF23, KIF2C, KIF3A, KIF4A, KIT, KLF10, KLF2, KLF4, KLF5, KMT2D,
KPNA3, KPNA6, KRAS, KSR1, L1CAM, LAD1, LARP1, LARP4, LARP4B, LBR, LDB3, LETM1, LGALS4, LIMCH1, LIMK1, LIMK2, LIX1L, LLGL2, LMBRD2, LMNA, LPAR1, LRCH1, LRCH2, LRRK2, LSM6,
LTF, LYST, MAGED2, MAP2, MAP3K11, MAP3K2, MAP3K21, MAP3K7, MAP7D1, MAP7D2, MAPKAP1, MARCKS, MARCKSL1, MARK2, MARS1, MAST1, MAST3, MAST4, MATR3, MAZ, MCRIP1, MCTS1, MDC1, MECP2, MELK,
MEPCE, METAP2, MICAL1, MICAL3, MICALL1, MIDEAS, MINK1, MLH3, MLPH, MMP14, MOB1A, MOB1B, MOB3A, MORC3, MPRIP, MSN, MSX2, MTCL2, MTF2, MTMR10, MTMR14, MTUS1, MUC1, MYBPC2, MYC,
MYH1, MYH13, MYH2, MYH3, MYH8, MYH9, MYL9, MYO1E, MYO1F, MYO3A, MYOD1, MYOM1, MYPN, NADK, NAT10, NAV1, NAV2, NBR1, NCBP1, NCF1, NCF4, NDE1, NDRG2, NEB, NEDD9,
NEK2, NELFA, NEO1, NES, NF1, NF2, NFATC1, NFATC3, NFIC, NFKB2, NFX1, NHERF1, NHS, NHSL1, NHSL3, NKX3-1, NLGN4X, NOB1, NOLC1, NOP2, NOP56, NOS3, NOTCH2, NOTCH4, NOX5,
NOXA1, NPR1, NR1I3, NR2F6, NSD2, NUCKS1, NUFIP2, NUMA1, NUMB, NUMBL, NUP35, NUP93, NUP98, OBI1, ORAI1, OSBPL10, OSBPL3, OSBPL5, OXR1, P2RY2, P4HA1, P4HB, PA2G4, PACS1, PACS2,
PACSIN2, PAK2, PAK4, PAK6, PARD3, PASK, PBRM1, PCDH1, PCDH7, PCF11, PCGF2, PCM1, PDE12, PDE3A, PDK1, PDPK1, PDXDC1, PDZD2, PEBP1, PELI1, PEX1, PFAS, PFKFB2, PFKP, PHACTR2,
PHACTR4, PHF12, PHF14, PHF2, PHF6, PHIP, PHLDB1, PIGB, PIK3CB, PIK3CG, PIM1, PIMREG, PIP4K2A, PIP5K1C, PITPNA, PKP1, PKP3, PLCB2, PLD1, PLD2, PLEK, PLEKHA3, PLEKHA5, PLEKHA6, PLEKHA7,
PLEKHG1, PLEKHG2, PLEKHG3, PLEKHH1, PLK1, PLK3, PLK4, PLXNB1, PNP, PNPO, POLA1, POLD2, POU2F1, POU2F3, POU5F1, PPFIBP1, PPFIBP2, PPHLN1, PPM1H, PPP1R10, PPP1R11, PPP1R12A, PPP1R12B, PPP1R12C, PPP1R14D,
PPP1R16B, PPP1R1A, PPP1R3E, PPP2R5A, PPP2R5C, PPP2R5D, PRDM2, PREX1, PRICKLE3, PRKACA, PRKACB, PRKACG, PRKCD, PRKCH, PRLR, PRM2, PRP4K, PRPF31, PRPF38B, PRR36, PRR5L, PRRC2A, PRRC2C, PTGDR2, PTPN12,
PTPN13, PTPN14, PTPN22, PTPN3, PTPN6, PTPRB, PUM1, PUM2, PYGO2, PYM1, RAB1A, RAB1B, RAB25, RAB35, RAB3A, RAB3B, RAB3C, RAB3D, RAB40C, RAB44, RAB5A, RAB5B, RAB8A, RAB8B, RACGAP1,
RACK1, RAD17, RAD9A, RAI14, RALA, RALB, RALGAPB, RALGPS2, RAP1B, RAP1GAP, RAPGEF2, RAPH1, RASA1, RASAL3, RASGRF2, RASGRP1, RASGRP2, RASGRP3, RASIP1, RASSF1, RASSF8, RB1, RBBP6, RBM15, RBM15B,
RBM17, RBM34, RBM8A, RDX, REEP3, RELA, REPS1, REV3L, RFX5, RFX7, RFXAP, RHBDF2, RICTOR, RING1, RIPOR1, RNF111, RNF2, RNF217, RPL15, RPL18, RPL23A, RPL4, RPL7, RPP38, RPRD1B,
RPS17, RPS21, RPS3A, RPS6, RPS6KB2, RPS7, RRAD, RRP1B, RSL1D1, RSRC2, S1PR1, SAC3D1, SACK1B, SACK1H, SAMSN1, SAP30L, SAPCD2, SBNO1, SCAF1, SCAF11, SCAF4, SCARF2, SCN1A, SCYL2, SELL,
SENP3, SEPTIN1, SEPTIN2, SEPTIN9, SETD1A, SETD2, SF1, SF3B1, SFPQ, SGCB, SH3BP4, SH3KBP1, SH3RF3, SHC1, SHKBP1, SIAH1, SKA1, SKI, SKP2, SLA2, SLC12A5, SLC12A8, SLC1A3, SLC20A2, SLC25A11,
SLC45A4, SLC4A1, SLC4A4, SLC6A3, SLC9A1, SLK, SMAP1, SMN1, SMN2, SNAP23, SNRPA1, SORBS1, SORBS3, SOX9, SPAG9, SPATA18, SPTBN1, SRBD1, SRC, SRF, SRI, SRRM1, SRRM2, SRSF11, SRSF2,
SRSF3, SRSF7, SSH2, STIM1, STK10, STK24, STK26, STK38, STK39, SUN1, SUPT16H, SUPT6H, SVIL, SYBU, SYDE1, SYK, SYNE4, SYNM, SYT6, SYTL1, TACC2, TACC3, TACSTD2, TAOK1, TAOK2,
TBC1D1, TBC1D3, TBC1D4, TBC1D5, TBXA2R, TCEAL1, TCF20, TENT2, TERF1, TESK1, THEMIS2, THOC5, TICRR, TIRAP, TLN1, TMC6, TMEM201, TMEM209, TMOD1, TNFRSF1A, TNIK, TNNI3, TNNT2, TNRC6B, TNS1,
TNS2, TOPORS, TOR1AIP1, TP53, TP53RK, TPX2, TRA2B, TREML1, TRIM17, TRIOBP, TRMO, TRPC1, TRPC6, TRPM8, TRPV4, TRPV6, TSN, TTC7A, TTF1, TTK, TTN, TWIST1, UBAP2L, UBE2O, UBR4,
UBR5, ULK1, UNC5B, UNG, URI1, USP15, USP32, USP43, USP47, USP54, USP6, USP7, UTP15, UVRAG, UVSSA, VANGL1, VDAC1, VDAC2, VDAC3, VDR, VHL, VRK1, VTN, WDR11, WDR13,
WDR37, WDR62, WDR81, WIPF2, WNK1, WNK4, XRCC6, YBX3, YTHDC1, YY1, ZAP70, ZC3H13, ZC3HAV1, ZCCHC17, ZDHHC8, ZFP91, ZFYVE26, ZNF148, ZNF212, ZNF24, ZNF318, ZNF561, ZNF562, ZNF687
